# actin filament organization

Organism: Drosophila melanogaster
Source: Gene Ontology annotations
Aspect: biological process
Evidence codes: IBA biological aspect of ancestor; IDA direct assay; IEA electronic annotation; IGI genetic interaction; IMP mutant phenotype; ISS sequence or structural similarity; TAS traceable author statement

A process that is carried out at the cellular level which results in the assembly, arrangement of constituent parts, or disassembly of cytoskeletal structures comprising actin filaments. Includes processes that control the spatial distribution of actin filaments, such as organizing filaments into meshworks, bundles, or other structures, as by cross-linking.

Genes annotated directly (50):
- Pi4KIIIalpha (Phosphatidylinositol 4-kinase III alpha): involved in, IMP PMID:24413170
- RhoGEF2 (Rho guanine nucleotide exchange factor 2): involved in, IMP PMID:15689371
- SelR (Selenoprotein R): involved in, IMP PMID:24212093
- Delta (delta): involved in, IMP PMID:16049109
- cpb (capping protein beta): involved in, IMP PMID:19576200
- m (miniature): involved in, IMP PMID:20152178; IBA
- tal-AA (tarsal-less AA): involved in, IGI with FB:FBgn0087003 PMID:17486114
- chic (chickadee): involved in, IMP PMID:11584269
- tal-2A (tarsal-less 2A): involved in, IGI with FB:FBgn0087003 PMID:17486114
- IKKepsilon (I-kappaB kinase epsilon): involved in, IMP PMID:16887350
- Arp2 (Actin-related protein 2): involved in, IMP PMID:24183239
- Setd3 (SET domain containing 3): involved in, IDA PMID:30526847
- swa (swallow): involved in, IMP PMID:24677508
- Rac1 (Rac1): involved in, IMP PMID:14555990; IMP PMID:15561773; IGI with Pak3 PMID:15777717; IMP PMID:36224221; 1 more
- Mical (Molecule interacting with CasL): involved in, IMP PMID:24212093
- tyn (trynity): involved in, IMP PMID:20152178
- dyl (dusky-like): involved in, IMP PMID:20152178
- p130CAS (p130CAS): involved in, ISS
- pico (pico): involved in, IMP PMID:19000833
- cindr (CIN85 and CD2AP related): involved in, IMP PMID:18362180; IBA
- Msp300 (Muscle-specific protein 300 kDa): involved in, IMP PMID:16337624
- tal-1A (tarsal-less 1A): involved in, IGI with FB:FBgn0087003 PMID:17486114
- sick (sickie): involved in, IMP PMID:25411210
- Ced-12 (Ced-12): involved in, IMP PMID:11703939; IBA
- capu (cappuccino): involved in, IMP PMID:17925229
- Rho1 (Rho1): involved in, IMP PMID:19576201; IBA
- capt (capulet): involved in, IMP PMID:10985383; IMP PMID:11584269; IMP PMID:18725959; IBA
- Sry-alpha (Serendipity alpha): involved in, IMP PMID:2166703
- cpa (capping protein alpha): involved in, IMP PMID:24183239
- cdi (center divider): involved in, IMP PMID:17118962
- mew (multiple edematous wings): involved in, IMP PMID:19903692
- btsz (bitesize): involved in, IMP PMID:16862128
- Nup154 (Nucleoporin 154kD): involved in, IMP (part of regulation of oogenesis) PMID:17410542
- Cdc42 (Cell division cycle 42): involved in, IMP PMID:36224221; IBA
- tsr (twinstar): involved in, IMP PMID:11584269; IMP PMID:18725959
- ena (enabled): involved in, IMP PMID:19000833; IMP PMID:19576200; IMP PMID:30601697
- dia (diaphanous): involved in, IMP PMID:10751177; IMP PMID:15689371
- spir (spire): involved in, IMP PMID:17925229; IEA
- bnk (bottleneck): involved in, TAS PMID:12386932
- Girdin (girdin): involved in, IMP PMID:19560458
- Ret (Ret oncogene): involved in, IMP PMID:25764303
- N (Notch): involved in, IMP PMID:16049109
- zye (zye): involved in, IMP PMID:20152178; IBA
- Hakai (hakai): involved in, IMP PMID:19682089
- ck (crinkled): involved in, IMP PMID:22219350; IBA
- mys (myospheroid): involved in, IMP PMID:19903692
- jar (jaguar): involved in, IMP PMID:10588662; IBA
- Pka-R1 (Protein kinase, cAMP-dependent, regulatory subunit type 1): involved in, IMP PMID:10985383
- SCAR (SCAR): involved in, IMP PMID:24183239
- tal-3A (tarsal-less 3A): involved in, IGI with FB:FBgn0087003 PMID:17486114

Genes annotated directly: involved in, IBA (26):
Rac2 Chd64 pod1 RhoL coro Myo61F RhoGAP102A Myo81F Mp20 Mtl dachs Myo31DF CG5023 tmod Spn RhoBTB RhoU Myo28B1 didum Myo10A Tm1 Shrm Tm2 Myo95E Hip1
Fhos

Genes annotated directly: involved in, IEA (5):
- HSPC300 (Haematopoietic stem/progenitor cell protein 300)
- WASp (WASp)
- flr (flare)
- sn (singed)
- cib (ciboulot)

Further genes annotated to more specific terms (44):
Arpc4 hts DAAM Khc gek twf Naus wash Strump Src42A Arpc3A Gel Arpc5 Fim Arp3 Swip-1 up Sb f cher FER qua fliI jvl Arpc3B
Lasp Arpc1 Csk Svil Src64B Mhc ed bt pigs CCDC53 IRSp53 Arpc2 psidin jv Actn CG6873 Act88F ctp ALiX

Identifier: GO:0007015
Synonyms: actin filament organisation
Parent terms: is a supramolecular fiber organization; part of actin cytoskeleton organization
Child terms with annotated genes: actin polymerization or depolymerization (22); female germline ring canal formation, actin assembly (3); actin nucleation (14); actin filament network formation (2); actin crosslink formation (6); actin filament bundle organization (26); muscle thin filament assembly (6)
